# kringle domain binding

Organism: Mus musculus
Source: Gene Ontology annotations
Aspect: molecular function
Evidence codes: ISO sequence orthology

Binding to a kringle domain. Kringle domains are protein domains that fold into large loops stabilized by 3 disulfide linkages, and are important in protein-protein interactions with blood coagulation factors.

Genes annotated directly (1):
- Clec3b (C-type lectin domain family 3, member b): enables, ISO

Identifier: GO:0036143
Parent terms: is a protein domain specific binding
